Set: GOBP_CHONDROCYTE_HYPERTROPHY
Species: Mus musculus
Database: MSigDB 2026.2.Mm, GO biological process
Description: chondrocyte hypertrophy
Exact source: GO:0003415

Members (9):
- Cst5 (cystatin D)
- Ctdspl2 (CTD small phosphatase like 2)
- Ext1 (exostosin glycosyltransferase 1)
- Gusb (glucuronidase, beta)
- Mex3c (mex3 RNA binding family member C)
- Rarg (retinoic acid receptor, gamma)
- Smad7 (SMAD family member 7)
- Sox9 (SRY (sex determining region Y)-box 9)
- Tgfbr2 (transforming growth factor, beta receptor II)
